Gene list: PMC5630028-supp Gr.220533.117 Supplemental File S2 Total RNAseq data.xlsx-HCT116 TP53 KO-Unnamed 1 TP53
Species: Homo sapiens
Database: Enrichr library Rummagene transcription factors
Study: PMC5630028
Set type: gene sets mined from supplementary tables of open-access papers
Resource: https://rummagene.com/

Genes (127):
- AARS1 (alanyl-tRNA synthetase 1)
- ACSL5 (acyl-CoA synthetase long chain family member 5)
- ACTB (actin beta)
- ACTG1 (actin gamma 1)
- ANXA3 (annexin A3)
- ARHGEF2 (Rho/Rac guanine nucleotide exchange factor 2)
- ARMC7 (armadillo repeat containing 7)
- BBC3 (BCL2 binding component 3)
- BCLAF1 (BCL2 associated transcription factor 1)
- BHLHE41 (basic helix-loop-helix family member e41)
- BTG2 (BTG anti-proliferation factor 2)
- CAPN2 (calpain 2)
- CARS1 (cysteinyl-tRNA synthetase 1)
- CCN1 (cellular communication network factor 1)
- CCND1 (cyclin D1)
- CD44 (CD44 molecule (IN blood group))
- CEBPB (CCAAT enhancer binding protein beta)
- CHAC1 (ChaC glutathione specific gamma-glutamylcyclotransferase 1)
- CIRBP (cold inducible RNA binding protein)
- CLIP2 (CAP-Gly domain containing linker protein 2)
- CLK1 (CDC like kinase 1)
- CPA4 (carboxypeptidase A4)
- CRY1 (cryptochrome circadian regulator 1)
- CTDSP2 (CTD small phosphatase 2)
- CTSD (cathepsin D)
- DDIT3 (DNA damage inducible transcript 3)
- DDIT4 (DNA damage inducible transcript 4)
- DDX10 (DEAD-box helicase 10)
- DHRS3 (dehydrogenase/reductase 3)
- DNAJB1 (DnaJ heat shock protein family (Hsp40) member B1)
- DNTTIP2 (deoxynucleotidyltransferase terminal interacting protein 2)
- DUS3L (dihydrouridine synthase 3 like)
- DUSP5 (dual specificity phosphatase 5)
- DUSP6 (dual specificity phosphatase 6)
- EGR1 (early growth response 1)
- EIF4A2 (eukaryotic translation initiation factor 4A2)
- ETV5 (ETS variant transcription factor 5)
- F3 (coagulation factor III, tissue factor)
- FDXR (ferredoxin reductase)
- FLYWCH1 (FLYWCH-type zinc finger 1)
- FTL (ferritin light chain)
- GABARAPL1 (GABA type A receptor associated protein like 1)
- GABARAPL3 (GABA type A receptor associated protein like 3 (pseudogene))
- GADD45B (growth arrest and DNA damage inducible beta)
- GEMIN4 (gem nuclear organelle associated protein 4)
- GID4 (GID complex subunit 4 homolog)
- GRB7 (growth factor receptor bound protein 7)
- GUF1 (GTP binding elongation factor GUF1)
- HCFC1 (host cell factor C1)
- HNRNPDL (heterogeneous nuclear ribonucleoprotein D like)
- HNRNPH3 (heterogeneous nuclear ribonucleoprotein H3)
- HNRNPU (heterogeneous nuclear ribonucleoprotein U)
- HSPA1B (heat shock protein family A (Hsp70) member 1B)
- IER3 (immediate early response 3)
- IER5L (immediate early response 5 like)
- IRF2BPL (interferon regulatory factor 2 binding protein like)
- JUNB (JunB proto-oncogene, AP-1 transcription factor subunit)
- KCNJ2 (potassium inwardly rectifying channel subfamily J member 2)
- KRT15 (keratin 15)
- KRT80 (keratin 80)
- MATR3 (matrin 3)
- MISP (mitotic spindle positioning)
- MRTO4 (MRT4 homolog, ribosome maturation factor)
- MT1X (metallothionein 1X)
- MT2A (metallothionein 2A)
- MYH15 (myosin heavy chain 15)
- MYL9 (myosin light chain 9)
- MYOF (myoferlin)
- NECTIN3 (nectin cell adhesion molecule 3)
- NOLC1 (nucleolar and coiled-body phosphoprotein 1)
- NOP56 (NOP56 ribonucleoprotein)
- NOP58 (NOP58 ribonucleoprotein)
- NR1D1 (nuclear receptor subfamily 1 group D member 1)
- NR1D2 (nuclear receptor subfamily 1 group D member 2)
- NR4A2 (nuclear receptor subfamily 4 group A member 2)
- OR51B4 (olfactory receptor family 51 subfamily B member 4)
- PABPC4 (poly(A) binding protein cytoplasmic 4)
- PDP2 (pyruvate dehydrogenase phosphatase catalytic subunit 2)
- PGPEP1 (pyroglutamyl-peptidase I)
- PHF13 (PHD finger protein 13)
- PHLDB2 (pleckstrin homology like domain family B member 2)
- PLK2 (polo like kinase 2)
- PPARA (peroxisome proliferator activated receptor alpha)
- PPIA (peptidylprolyl isomerase A)
- PPP1R15A (protein phosphatase 1 regulatory subunit 15A)
- PPP1R18 (protein phosphatase 1 regulatory subunit 18)
- PPRC1 (PPARG related coactivator 1)
- PTP4A1 (protein tyrosine phosphatase 4A1)
- RABGGTB (Rab geranylgeranyltransferase subunit beta)
- RARS1 (arginyl-tRNA synthetase 1)
- RBM12 (RNA binding motif protein 12)
- RSL1D1 (ribosomal L1 domain containing 1)
- SCNN1A (sodium channel epithelial 1 subunit alpha)
- SEC24D (SEC24 homolog D, COPII component)
- SERTAD3 (SERTA domain containing 3)
- SESN2 (sestrin 2)
- SIK1 (salt inducible kinase 1)
- SLC30A1 (solute carrier family 30 member 1)
- SLC38A2 (solute carrier family 38 member 2)
- SLC39A10 (solute carrier family 39 member 10)
- SLC7A11 (solute carrier family 7 member 11)
- SMAD7 (SMAD family member 7)
- SMIM3 (small integral membrane protein 3)
- SOX9 (SRY-box transcription factor 9)
- SPRY4 (sprouty RTK signaling antagonist 4)
- SQSTM1 (sequestosome 1)
- SRSF2 (serine and arginine rich splicing factor 2)
- SRSF3 (serine and arginine rich splicing factor 3)
- SRSF5 (serine and arginine rich splicing factor 5)
- SRSF6 (serine and arginine rich splicing factor 6)
- SRSF7 (serine and arginine rich splicing factor 7)
- STK40 (serine/threonine kinase 40)
- TEAD3 (TEA domain transcription factor 3)
- TINAGL1 (tubulointerstitial nephritis antigen like 1)
- TNFRSF1A (TNF receptor superfamily member 1A)
- TRIB1 (tribbles pseudokinase 1)
- TRIB3 (tribbles pseudokinase 3)
- TRIM23 (tripartite motif containing 23)
- TSR1 (TSR1 ribosome maturation factor)
- USP36 (ubiquitin specific peptidase 36)
- UTP4 (UTP4 small subunit processome component)
- VCPIP1 (valosin containing protein interacting protein 1)
- ZBTB2 (zinc finger and BTB domain containing 2)
- ZBTB7B (zinc finger and BTB domain containing 7B)
- ZFP36 (ZFP36 zinc finger CCCH-type)
- ZNF551 (zinc finger protein 551)
- ZNF740 (zinc finger protein 740)
